Gene set: TE4 OESOPHAGUS
Species: Homo sapiens
Database: Enrichr library Cancer Cell Line Encyclopedia
Set type: genes highly expressed in a cancer cell line relative to other lines
Resource: https://portals.broadinstitute.org/ccle/home

Genes (155):
ABCA12 ACTL8 ALKBH5 ALOX15 AMBRA1 ARFGAP2 ATPAF2 BAZ1A BLTP2 BPIFA2 BRMS1L C2CD4A CAPN13 CAPN8 CASC15 CBLN3 CDK12 CGA CLDN9 CNGA3 CNTNAP2 COPS3 COX10 CPS1 CRABP1
CREG2 DBNDD1 DPF2 DRG2 DTD2 DUSP19 EAPP EDARADD EOMES ERBB2 ETNPPL FAM227B FIBCD1 FLII FOLH1 FSTL4 FTCDNL1 GID4 GRB7 HARBI1 HECTD1 HMGB3 HOPX HORMAD1 HTR2C
HUS1 IL36RN INSL4 ISM1 ITLN1 IYD JPH3 KCND2 KCNV1 KHNYN LARGE2 LGSN LLGL1 LOC100129794 LOC100505989 LOC100506003 LOC100506082 LOC100506783 LOC100506983 LOC100507263 LOC400099 LRRC75A MAFK MAGEA8 MB
MBIP MCF2 MED1 MED9 MIEF2 MIEN1 MIPOL1 MPRIP MRPL49 NCOR1 NHLRC2 NKX2-1-AS1 NME8 NOP9 NRG4 NUBPL NUDCD3 NUP35 PAEP PAX7 PAX9 PCSK1 PEMT PGAP3 PITPNM1
PLA2G7 PRMT2IP PRORP PSMC3 PWWP3B RAI1 RERG RFX6 RND1 RNF208 RSPO3 SCFD1 SCGB2A2 SCYL1 SDF2 SEC23B SHMT1 SLC25A21 SLC35C1 SLC46A1 SLC6A14 SLCO2A1 SMCR8 SMOC1 SNX6
SP8 SPECC1 SPOCK3 SPTBN2 SRP54 ST8SIA4 STARD3 STEAP4 STRN3 SUPT6H SYT13 TDRD5 TEKT3 TFF1 TGFBR1 TMC7 TMEM11 TMEM184A TMPRSS11E TMPRSS13 TOP3A TRAF4 TTC19 UBE2D4 ZNF286A
ZNF408 ZNF624 ZNF853 ZNHIT2 ZSWIM7
